# protein activation cascade

Organism: Sus scrofa
Source: Gene Ontology annotations
Aspect: biological process
Evidence codes: IEA electronic annotation

A sequential series of modifications to a set of proteins where the product of one reaction catalyzes the following reaction, ultimately leading to the generation of a mature protein. Modifications typically include proteolysis or covalent modification, and may also include binding events.

Genes annotated directly (1):
- MVP (major vault protein): involved in, IEA

Further genes annotated to more specific terms (12):
APOH FGG FN1 F12 FGA THBS1 GP1BB F13B GP5 F8 GP9 F13A1

Identifier: GO:0072376
Synonyms: protein activation pathway; protein activitory cascade
Parent terms: is a protein maturation
Child terms with annotated genes: kinin cascade (1); blood coagulation, intrinsic pathway (5); blood coagulation, common pathway (1); blood coagulation, fibrin clot formation (11)
